Factor: TCF7 (transcription factor 7)
Organism: Homo sapiens
Source: GTRD 20.06 (part 2 of 2)
Method: at least one ChIP-seq meta-cluster of the factor in the promoter, -1000 to +100 bp from the transcription start site

Bound genes, continued:
HMOX1, HMX1, HNF1A, HNMT, HNRNPA0, HNRNPA1P49, HNRNPH3, HNRNPLL, HNRNPU, HNRNPUL1, HNRNPUL2, HNRNPUL2-BSCL2, HOATZ, HOMER1, HORMAD2, HOXA1, HOXA11-AS, HOXA2, HOXA9, HOXB4, HOXD10, HOXD8, HP, HPCAL1, HPD,
HPF1, HPN, HPS1, HPS3, HR, HRK, HS1BP3-IT1, HS3ST5, HSD11B1-AS1, HSD11B1L, HSD17B11, HSD17B12, HSD17B2, HSD17B4, HSD17B8, HSD52, HSDL1, HSDL2, HSF2BP, HSF4, HSF5, HSP90AA1, HSPA12A, HSPA4, HSPA8P15,
HSPB6, HSPD1, HSPE1, HSPE1-MOB4, HSPG2, HTATIP2, HTR5A, HTR5BP, HTRA2, HTT, HUS1, HUWE1, HVCN1, HYI, HYI-AS1, IBA57, IBA57-DT, ICA1, ICE1, ID1, ID2, ID2-AS1, IDI1, IER3IP1, IER5L,
IFIH1, IFNAR1, IFRD1, IFT122, IFT38, IFT52, IGDCC3, IGF1R, IGF2BP3, IGFBP1, IGFBP3, IGFL4, IGHEP2, IGSF23, IKBKG, IKZF1, IKZF2, IKZF4, IL12RB2, IL16, IL1R1, IL1RN, IL40, IL4I1, IL6R,
IL6ST, IL6ST-DT, ILKAP, ILRUN-AS1, IMMP2L, IMPDH1, INAFM2, INCENP, ING1, ING4, ING5, INHBE, INKA2, INO80, INO80B, INO80B-WBP1, INO80C, INPP4A, INPP5A, INPP5D, INTS1, INTS10, INTS12, INTS14, INTS15,
INTS6, INTS6-AS1, INTS9, INTU, INVS, IPO4, IPPK, IQANK1, IQCH, IQGAP2, IQSEC1, IQSEC3, IRAG1-AS1, IRAG2, IRAK4, IRF2, IRF2-DT, IRF2BPL, IRF5, IRF7, IRS1, IRS2, IRX3, ISG20, ISG20L2,
ISLR2, ISM2, IST1, ITGA2, ITGB1, ITGB1-DT, ITGB4, ITGB5, ITIH1, ITIH2, ITPKC, ITPR1, ITPR1-DT, ITPR2, ITPRIP, ITSN2, IZUMO4, JADE1, JADE2, JAG1, JAK2, JAML, JARID2, JMJD1C, JMJD4,
JMJD6, JMY, JOSD2, JPT2, JRK, JUND, KANK2, KANK3, KANSL1, KANSL1L, KAT5, KAT6A, KAT6B, KAT8, KATNBL1, KAZN, KBTBD11, KBTBD11-AS1, KBTBD2, KBTBD4, KCMF1, KCNA4, KCNB1, KCNC3, KCNG2,
KCNH2, KCNIP1, KCNIP2, KCNK15, KCNK4, KCNN4, KCNQ1, KCNV1, KCTD11, KCTD15, KCTD2, KCTD21, KCTD9, KDM1A, KDM3B, KDM5B, KDM6B, KDM8, KEAP1, KHDC1, KHDRBS1, KHDRBS3, KIAA0513, KIAA0753, KIAA1217,
KIAA1586, KIAA1755, KIF13A, KIF16B, KIF26B, KIF2A, KIF3B, KIF3C, KIF4B, KIF9, KIFC3, KLC2, KLC4, KLF3, KLF4, KLF7, KLHDC2, KLHDC3, KLHDC4, KLHL18, KLHL24, KLHL26, KLHL29, KLHL32, KLHL7,
KLK6, KLRC3, KLRG1, KMT2A, KMT2C, KPNA1, KPNA6, KRABD3, KREMEN2, KRI1, KRIT1, KRT10, KRT10-AS1, KRT18, KRT23, KRT8, KRT8P15, KRTAP3-1, KRTAP5-7, KRTDAP, KTN1, KTN1-AS1, L2HGDH, L3MBTL1, L3MBTL4,
LACTB2-AS1, LAD1, LAMA3, LAMA5, LAMC1, LAMC3, LAMP3, LARGE2, LARP1, LASP1, LBH, LCAT, LCDR, LCE3A, LCK, LCN6, LCOR, LDLR, LDLRAD4, LEAP2, LEF1, LEF1-AS1, LEKR1, LEMD1, LEMD2,
LEPROTL1, LETM2, LFNG, LGMN, LGR4, LGR5, LHFPL2, LHX6, LIG3, LIG4, LILRA4, LIM2, LIME1, LIMS2, LIN28B, LIN37, LIN54, LINC-PINT, LINC00161, LINC00165, LINC00200, LINC00216, LINC00240, LINC00242, LINC00339,
LINC00460, LINC00472, LINC00473, LINC00620, LINC00652, LINC00689, LINC00707, LINC00862, LINC00921, LINC00939, LINC00942, LINC01053, LINC01089, LINC01101, LINC01124, LINC01194, LINC01198, LINC01227, LINC01258, LINC01275, LINC01293, LINC01347, LINC01348, LINC01359, LINC01431,
LINC01480, LINC01485, LINC01547, LINC01549, LINC01569, LINC01623, LINC01635, LINC01667, LINC01767, LINC01780, LINC01820, LINC01844, LINC01909, LINC01932, LINC01944, LINC01956, LINC01990, LINC02015, LINC02074, LINC02105, LINC02174, LINC02226, LINC02243, LINC02275, LINC02282,
LINC02288, LINC02331, LINC02347, LINC02356, LINC02410, LINC02418, LINC02453, LINC02610, LINC02611, LINC02642, LINC02909, LINC02936, LINC02950, LINC02971, LINC02983, LINC03009, LINC03046, LINC03064, LINC03143, LIPE, LITATS1, LLGL2, LMAN2L, LMBR1, LMBR1L,
LMCD1, LMLN, LMNTD2, LMO4, LMO7, LNCATV, LOC100128362, LOC100130268, LOC100130357, LOC100131496, LOC100419318, LOC100421465, LOC100421468, LOC100422188, LOC100505985, LOC100506235, LOC101927702, LOC101928008, LOC101928188, LOC101929536, LOC101929698, LOC102723305, LOC102723834, LOC105370103, LOC105370777,
LOC105370947, LOC105370969, LOC105371773, LOC105372705, LOC105372710, LOC105372990, LOC105374655, LOC105374971, LOC105379327, LOC107984948, LOC110467522, LOC112267969, LOC112268136, LOC115308161, LOC122526780, LOC124900179, LOC124900275, LOC124900322, LOC124900324, LOC124900329, LOC124900399, LOC124900406, LOC124900433, LOC124900476, LOC124900562,
LOC124901355, LOC124901582, LOC124901604, LOC124902453, LOC124903398, LOC124903567, LOC124904242, LOC124904890, LOC124904983, LOC124905119, LOC124906346, LOC124907725, LOC124907880, LOC124908064, LOC392436, LOC400622, LOC643381, LONRF3, LOX, LPAR6, LPCAT3, LPGAT1, LPGAT1-AS1, LRG1, LRIG1,
LRIG3, LRIG3-DT, LRMDA, LRP1, LRP10, LRP4-AS1, LRP6, LRRC10B, LRRC14, LRRC37A3, LRRC40, LRRC41, LRRC49, LRRC58, LRRC59, LRRC72, LRRC8D, LRRC8E, LSAMP, LSG1, LSS, LTBP1, LTBP3, LTC4S, LUC7L,
LUCAT1, LUZP1, LY6G5C, LY6G6D, LYPD3, LYPD5, LYPLA1, LYRM4, LYSET, LYZ, LZTFL1, LZTR1, MAB21L3, MAB21L4, MACF1, MACO1, MAD2L1BP, MADCAM1, MAF, MAF1, MAFA, MAFF, MAFK, MAG, MAGED2,
MAGI1-IT1, MAGI2-AS3, MAGOH, MAGOH-DT, MALAT1, MALSU1, MAMDC2, MAML1, MAOB, MAP1LC3B, MAP1S, MAP3K14, MAP3K15, MAP3K21, MAP3K7, MAP3K8, MAP3K9, MAP4K1, MAP4K3-DT, MAP7D1, MAPK1, MAPK10, MAPK11, MAPK6, MAPK6-DT,
MAPKAP1, MAPKAPK3, MAPKBP1, MAPRE1, MARF1, MARS1, MASP1, MAST4, MATN3, MATR3, MAU2, MBD4, MBD5, MBD6, MBL2, MBNL3, MBTD1, MBTPS1, MC5R, MCCC1, MCCC2, MCF2L, MCL1, MCM10, MCM3AP-AS1,
MCM4, MCM9, MCOLN1, MCRIP1, MDH1, MDK, MDM2, MDM4, MEA1, MED1, MED13L, MED14, MED15, MED16, MED20, MED23, MED30, MEF2C, MEF2D, MEGF6, MEIS2, MEMO1, MEP1A, MEST, MET,
Metazoa_SRP, METRNL, METTL16, METTL17, METTL23, METTL25B, METTL4, METTL5, METTL9, MEX3C, MFAP2, MFF, MFF-DT, MFGE8, MFN2, MFNG, MFSD11, MGAT4A, MGAT5B, MGME1, MGMT, MGST2, MIA3, MICA, MICAL3,
MICOS13, MID1IP1, MID2, MIDEAS, MIDEAS-AS1, MIER1, MIMT1, MINDY2, MINDY2-DT, MIPOL1, MIR1205, MIR1207, MIR1245B, MIR1302-3, MIR17HG, MIR193A, MIR203A, MIR300, MIR3138, MIR3142HG, MIR3154, MIR3187, MIR3188, MIR3189, MIR3197,
MIR3202-2, MIR34AHG, MIR3613, MIR3681HG, MIR375, MIR3913-1, MIR4258, MIR4437, MIR4458HG, MIR4478, MIR4488, MIR4493, MIR449C, MIR4515, MIR4638, MIR4664, MIR4673, MIR4787, MIR486-1, MIR5087, MIR5194, MIR548AI, MIR548AL, MIR548H2, MIR549A,
MIR5707, MIR5787, MIR584, MIR6083, MIR6090, MIR615, MIR6767, MIR6853, MIR7-3, MIR7-3HG, MIR7973-1, MIR885, MIR9-3HG, MIR933, MIRLET7IHG, MITD1, MIX23, MIXL1, MKLN1, MKNK1, MKRN2, MKRN3, MLLT10, MLLT3, MLLT6,
MLYCD, MMD, MMP15, MNDA, MNT, MNX1, MOAP1, MOB1A, MOB3A, MOB3C, MOB4, MOGAT3, MORN1, MPLKIP, MPP1, MPRIP, MPV17, MRAS, MRFAP1L1, MROCKI, MRPL1, MRPL16, MRPL2, MRPL22, MRPL30,
MRPL40, MRPL44, MRPL46, MRPL54, MRPS17, MRPS18C, MRPS34, MRPS6, MRTFA, MS4A6A, MSH5, MSH5-SAPCD1, MSI2, MSL1, MSRB1, MT1X, MT2A, MTARC1, MTCL2, MTDH, MTDHP4, MTF2, MTG1, MTG2, MTHFD1L,
MTLN, MTMR12, MTNAP1, MTPN, MTSS2, MTUS1, MTUS1-DT, MTX2, MUC6, MVB12A, MVB12B, MX1, MX2, MXI1, MXRA7, MXRA8, MYBBP1A, MYC, MYCBP2, MYCBPAP, MYCL, MYDGF, MYH7B, MYL11, MYL12A,
MYL6, MYL6B-AS1, MYO10, MYO16, MYO19, MYO1B, MYO1B-AS1, MYO1D, MYO1F, MYO5A, MYO9B, MYOCOS, MYRF, MZT2B, N4BP1, N4BP2, NAA38, NAA50, NAALADL2, NABP2, NACA, NACC1, NACC2, NADK, NAGS,
NAIF1, NAP1L4, NAPG, NARF, NARF-AS2, NARS1, NATD1, NAV2, NBEAL2, NBPF1, NCLN, NCMAP, NCOA6, NCOA7, NCOR2, NDC1, NDC80, NDE1, NDEL1, NDNF, NDRG2, NDRG3, NDUFA11, NDUFA13, NDUFAF5,
NDUFB10, NDUFB11, NDUFS3, NDUFS7, NDUFV1, NDUFV1-DT, NDUFV2-AS1, NECAB3, NEDD4, NEDD4L, NEDD9, NEK2, NEK2-DT, NEK3, NEK4, NEK6, NELFCD, NELFE, NEMF, NETO1, NEURL2, NFATC4, NFE2, NFE2L1, NFE2L1-DT,
NFE2L2, NFIB, NFIX, NFKB2, NFKBIA, NFKBIZ, NFYC, NGLY1, NGRN, NHEJ1, NHERF2, NHSL1, NIBAN1, NIBAN2, NIFK-AS1, NIN, NINL, NIPAL4, NKAIN3, NKD1, NKIRAS1, NKPD1, NLGN1, NME1, NME1-NME2,
NMT2, NOD2, NODAL, NOL9, NOMO3, NOP53, NOP58, NOS1AP, NOTCH3, NOTUM, NOVA1, NOVA1-DT, NOXA1, NPAS3, NPDC1, NPHP4, NPHS1, NPLOC4, NPPA-AS1, NQO2, NQO2-AS1, NR0B2, NR1D1, NR1I3, NR2F1,
NR2F2, NR4A1, NR4A2, NRBP1, NRDE2, NRG1, NRIP3, NRIP3-DT, NRP2, NRSN2-AS1, NRXN3, NSA2, NSL1, NSMAF, NSMCE3, NSMCE4A, NSMF, NSUN6, NT5C3A, NT5E, NT5M, NTHL1, NTNG2, NTPCR, NTRK1,
NTRK3, NUB1, NUDC, NUDT15, NUDT18, NUDT7, NUDT8, NUP155, NUP160, NUP42, NUP50, NUP50-DT, NUP54, NUP62, NUP93, NUP98, NUTM2A-AS1, NXF1, NXN, NXPH1, NXPH3, OAT, OAZ2, OBP2B, OCIAD2,
ODAD3, ODF2, OGG1, OGT, OLFM1, OLFM2, OLIG1, OLMALINC, OLR1, OPA1, OPA3, OPN3, OR10J2P, ORC4, ORMDL3, OS9, OSBPL6, OSCP1, OSGEP, OSGIN1, OSGIN2, OSMR, OTUD4, OTUD5, OXCT2,
OXSM, P2RX5, P2RX5-TAX1BP3, P2RY12, P4HB, PAAF1, PACS1, PACSIN2, PAFAH1B1, PAFAH1B2P2, PAH, PAIP1, PAIP2, PAK6-AS1, PALD1, PALLD, PALMD, PALS2, PAM16, PANK1, PANK1-AS1, PANK2, PANK4, PANX1, PANX2,
PAQR9, PAQR9-AS1, PARP3, PARP9, PART1, PASK, PATL1, PATL1-DT, PAX1, PBRM1, PC, PCBP1, PCBP1-AS1, PCBP2, PCCB, PCED1A, PCID2, PCK1, PCLAF, PCM1, PCNA, PCNP, PCNX1, PCSK1, PCSK1N,
PCSK7, PDCD1, PDCD2P1, PDCD6, PDE2A, PDE2A-AS1, PDE4D, PDE4D-AS1, PDE6D, PDE8A, PDGFB, PDGFRB, PDHA1, PDHB, PDIA3, PDIA4, PDK3, PDK4, PDLIM1, PDLIM2, PDLIM4, PDPK1, PDRG1, PDS5B, PDXK,
PDYN-AS1, PDZD2, PDZK1, PDZRN3, PEBP1, PECAM1, PEMT, PENK, PENK-AS1, PER2, PEX1, PEX11G, PEX13, PEX14, PEX3, PFDN1, PFDN4, PFDN5, PFN1, PFN2, PGAP1, PGAP2, PGAP4, PGAP6, PGC,
PGGHG, PGLYRP4, PGM2L1, PGS1, PHACTR2, PHAX, PHB2, PHETA1, PHF10, PHF11, PHF13, PHF19, PHF20, PHF21A, PHF21B, PHF23, PHF3, PHF5A, PHF7, PHF8, PHIP, PHKA2, PHKB, PHLDA1, PHOSPHO1,
PHTF2, PHYHIPL, PI4KA, PI4KB, PICALM, PIGC, PIGT, PIK3C2A, PIK3C2B, PIK3CA, PIK3CA-DT, PIK3R1, PILRB, PIM1, PIM2, PINLYP, PITHD1, PITPNM1, PITPNM2, PIWIL2, PKD1, PKIB, PKM, PKNOX1, PKP2,
PKP4, PLA2G6, PLAA, PLAAT1, PLAAT5, PLBD2, PLCB3, PLCB4, PLCG1, PLD1, PLD5, PLEK, PLEKHA1, PLEKHA8, PLEKHA8P1, PLEKHB1, PLEKHG1, PLEKHG6, PLEKHM3, PLEKHO1, PLEKHO2, PLG, PLGRKT, PLK2, PLPPR1,
PLPPR2, PLSCR3, PLSCR4, PLSCR5, PLXDC2, PLXNB1, PLXNC1, PMAIP1, PMCH, PMEL, PMEPA1, PNKP, PNLIPRP2, PNP, PNPO, PODXL, POFUT3, POGK, POLA2, POLD4, POLDIP3, POLG, POLG-DT, POLG2, POLH,
POLK, POLR1G, POLR2F, POLR2H, POLR3E, POLRMT, POP4, POR, POU2AF1, POU2F2, POU3F3, POU6F1, PPA1, PPARA, PPARGC1A, PPDPFL, PPFIA4, PPFIBP2, PPHLN1, PPIB, PPID, PPIH, PPIL4, PPIP5K2, PPM1A,
PPM1H, PPM1M, PPOX, PPP1CC, PPP1R12B, PPP1R13L, PPP1R14C, PPP1R16A, PPP1R3E, PPP1R7, PPP2R3B, PPP2R5C, PPP2R5E, PPP4R4, PPP5C, PPP6R3, PPT2, PRAF2, PRAG1, PRAMEF20, PRAP1, PRC1, PRCC, PRCP, PRDM1,
PRDM10, PRDM2, PRDM4, PRDX2, PRDX3, PRELID3A, PREX1, PRICKLE1, PRKAR2B, PRKCG, PRKCSH, PRKCZ, PRKDC, PRKG1-AS1, PRLR, PRMT5, PRMT5-DT, PROCA1, PRODH2, PRODHLP, PROM1, PROSER3, PROX1, PROX1-AS1, PRPF40A,
PRPF8, PRPH, PRPS2, PRR11, PRR3, PRRC2B, PRRT1, PRSS12, PRSS23, PRSS27, PRSS36, PRTFDC1, PRTG, PSAT1, PSCA, PSD2-AS1, PSD3, PSD4, PSEN1, PSEN2, PSIP1, PSMA1, PSMA3-AS1, PSMA4, PSMA6,
PSMB7, PSMD4, PSMD7-DT, PSMD8, PSME2P3, PSMF1, PSMG2, PSMG3, PSMG3-AS1, PSPN, PSTK, PSTPIP1, PTCH2, PTDSS2, PTEN, PTGDR2, PTGER2, PTGFRN, PTGR2, PTGR3, PTGS1, PTGS2, PTH2, PTK2, PTK2B,
PTMS, PTP4A2, PTP4A3, PTPMT1, PTPN12, PTPN13, PTPN18, PTPN4, PTPRF, PTPRG, PTPRK, PTPRO, PTPRS, PTPRU, PUF60, PUM1, PUM2, PUM3, PUS10, PUS7L, PUSL1, PVRIG, PVT1, PXDC1, PYGO1,
PYY, QDPR, QPCT, QPCTL, QSER1, QSOX2, QTGAL, QTMAN, QTRT1, R3HDML-AS1, RAB11A, RAB11FIP3, RAB11FIP5, RAB12, RAB23, RAB31, RAB3D, RAB3IL1, RAB5IF, RAB7A, RABEP2, RAD1, RAD17, RAD18, RAF1,
RAI1, RALGPS1, RALGPS2, RAN, RANBP1, RANBP2, RAP1GAP, RAP1GDS1, RAP2A, RAPGEF6, RARA, RASA4, RASAL3, RASGRF1, RASGRF2, RASL12, RASSF4, RASSF5, RASSF7, RBBP5, RBBP6, RBBP7, RBKS, RBL2, RBM10,
RBM15B, RBM23, RBM41, RBM43, RBM47-AS1, RBM48, RBM6, RBM7, RBP4, RBPMS, RBPMS-AS1, RBSN, RCAN1, RCL1, RCN1, RCOR3, RDH12, RDH13, REEP2, RELN, REPIN1, REPS2, RER1, RERE, RESF1,
REST, REV1, REV3L, REXO1, REXO4, RFESD, RFFL, RFX2, RFX3, RFX8, RGL2, RGMB, RGN, RGS12, RGS3, RGS6, RHBDD2, RHBDF2, RHCE, RHEBL1, RHEX, RHOBTB1, RHOBTB3, RHOD, RHOF,
RHOH, RIC1, RIMS1, RIMS4, RIPK1, RIPOR2, RMC1, RMDN2, RMND1, RMRP, RN7SKP192, RN7SL296P, RN7SL3, RN7SL30P, RN7SL32P, RN7SL363P, RN7SL38P, RN7SL813P, RNA5SP488, RNASE4, RNASE6, RNASE8, RNASEH1, RNASEH1-DT, RNASEH2B,
RNASET2, RNF10, RNF126P1, RNF138, RNF141, RNF150, RNF157-AS1, RNF166, RNF167, RNF19B, RNF20, RNF214, RNF215, RNF220, RNF227, RNF24, RNF32, RNF38, RNF44, RNF5, RNH1, RNU11, RNU2-37P, RNU2-63P, RNU4-1,
RNU4-2, RNU4-38P, RNU4-83P, RNU4ATAC, RNU5B-4P, RNU5E-6P, RNU6-1154P, RNU6-1273P, RNU6-1301P, RNU6-316P, RNU6-437P, RNU6-563P, RNU6-599P, RNU6-7, RNU6-728P, RNU6-752P, RNU6-8, RNU6-874P, RNU6-880P, RNU6-9, RNU6-921P, RNU7-81P, RNVU1-14, RNVU1-19, RNVU1-21,
RNVU1-26, RNVU1-28, RNVU1-3, RNY4P10, RO60, ROBO1, ROBO2, ROCK2, ROR2, RP9P, RPA3, RPGR, RPH3AL, RPL12P3, RPL13AP3, RPL15, RPL17P15, RPL17P41, RPL21, RPL21P43, RPL23AP18, RPL23AP82, RPL34, RPL34-DT, RPL35AP17,
RPL36, RPL36AL, RPL37, RPL39L, RPL7AP74, RPL8, RPL9P14, RPP40, RPRD1B, RPRD2, RPS15, RPS15AP29, RPS20, RPS25, RPS25P7, RPS27, RPS27L, RPS29P14, RPS6KB2, RPS7, RPSAP54, RPSAP74, RRAGA, RRBP1, RREB1,
RRP1, RRP15, RRP1B, RRP7A, RSAD1, RSBN1, RSPH14, RSPO2, RSPRY1, RSRC1, RSRP1, RTCB, RTEL1-TNFRSF6B, RTF1, RTKN, RTN4, RTN4RL1, RUNX3, RUSC2, RWDD3, RWDD3-DT, RXRB, RYK, S100A10, S100A2,
S100PBP, SAAL1, SACK1A, SACK1F, SACK1H, SACS-AS1, SAE1, SAFB2, SALL4, SAMD11, SAMD13, SAMMSON, SAP25, SAP30-DT, SAR1B, SARM1, SASS6, SAT2, SAXO1, SAXO2, SBDS, SCAF8, SCAMP4, SCAND3, SCAP,
SCAPER, SCARA3, SCARB1, SCARNA2, SCAT8, SCD, SCFD2, SCG5, SCLY, SCMH1, SCN4A, SCN9A, SCNN1B, SCO1, SCRIB, SCUBE1, SCYL1, SCYL2, SDAD1P1, SDC1, SDC3, SDCBP, SDCBP2-AS1, SDE2, SDHAP1,
SDHAP4, SDK1, SDSL, SEC22C, SEC23A-AS1, SEC24C, SEC63, SECISBP2, SEL1L, SELENBP1, SELENOH, SELENOP, SEMA3B, SEMA3C, SEMA4C, SEMA4D, SEMA5B, SEMA6A, SEPTIN1, SEPTIN7P1, SEPTIN8, SEPTIN9, SERAC1, SERF2, SERGEF,
SERINC5, SERPINA1, SERPINA11, SERPINA12, SERPINA7, SERPINB1, SERPINB2, SERPINB9, SERPINE1, SERPINF1, SERTAD2, SERTAD3, SERTAD3-AS1, SESN2, SETBP1, SETBP1-DT, SETD5, SEZ6L, SF1, SF3A1, SF3A3, SFI1, SFN, SFPQ, SFTA2,
SFXN5, SGK1, SGK3, SGPP1, SGPP2, SGTA, SH2B1, SH2B3, SH2D4A, SH2D6, SH3BGRL2, SH3D19, SH3GL1, SH3TC1, SH3TC2, SH3TC2-DT, SH3YL1, SHANK2, SHARPIN, SHBG, SHC1, SHC3, SHE, SHFL, SHISA6,
SHISAL2A, SIAH1, SIK2, SIK3, SIL1, SINHCAF, SIPA1, SKI, SKIC2, SKIC8, SKIDA1, SKOR2, SKP1, SLA, SLAIN1, SLC11A1, SLC12A5, SLC13A3, SLC16A1, SLC16A12, SLC16A3, SLC16A5, SLC16A6, SLC17A2, SLC22A11,
SLC22A23, SLC23A1, SLC24A1, SLC24A4, SLC25A10, SLC25A11, SLC25A13, SLC25A14, SLC25A23, SLC25A25, SLC25A28, SLC25A35, SLC25A36, SLC25A45, SLC25A46, SLC25A51, SLC27A5, SLC29A1, SLC29A3, SLC2A4, SLC2A9-AS1, SLC30A1, SLC33A2, SLC34A1, SLC35D2,
SLC35D4, SLC35E2B, SLC35F2, SLC35F5, SLC35G1, SLC35H1, SLC36A1, SLC36A4, SLC37A1, SLC37A4, SLC38A11, SLC38A2, SLC38A2-AS1, SLC38A6, SLC38A7, SLC38A8, SLC39A11, SLC39A13, SLC39A5, SLC39A6, SLC39A7, SLC3A1, SLC3A2, SLC41A2, SLC44A1,
SLC44A4, SLC45A4, SLC4A2, SLC4A3, SLC4A4, SLC51B, SLC5A3, SLC61A1, SLC6A12, SLC6A13, SLC71A1, SLC7A11-AS1, SLC7A5P1, SLC7A6, SLC7A8, SLC9A1, SLC9A2, SLC9A5, SLC9A6, SLC9A7P1, SLCO4A1, SLCO4A1-AS1, SLIT3, SLITRK3, SLMAP,
SLX4, SLX9, SMAD1, SMAD3, SMAD3-AS1, SMAD6, SMAD7, SMAD9, SMAGP, SMAP1, SMARCA2, SMARCA4, SMARCB1, SMARCC1, SMARCD2, SMARCE1, SMC5, SMDT1, SMG1, SMG1P3, SMG1P5, SMG6, SMIM13, SMIM14, SMIM14-DT,
SMIM20, SMIM29, SMPD1, SMPD3, SMPD4, SMURF2, SNAI3, SNAP29, SNAP47, SNAP91, SNAPC3, SNAPC4, SNCA, SNHG12, SNHG15, SNHG17, SNHG5, SNHG7, SNORA16A, SNORA37, SNORD118, SNORD12C, SNORD13, SNORD3J, SNORD54,
SNPH, SNRK, SNRNP70, SNRPA, SNRPC, SNRPD2, SNX1, SNX10, SNX12, SNX17, SNX25, SNX4, SNX5, SNX6, SOCS2, SOCS3, SOD2, SORBS1, SORBS3, SORCS1, SORD2P, SORL1, SORT1, SOS1, SOWAHB,
SOX10, SOX14, SOX6, SOX9-AS1, SP1, SP100, SP3, SP4, SP5, SP6, SP8, SP9, SPAG11B, SPAG4, SPAG5, SPARC, SPAST, SPATA1, SPATA20, SPATA32, SPATS2L, SPCS1, SPECC1, SPHK1, SPIN1,
SPINK2, SPINT3, SPIRE1, SPOCK2, SPON2, SPPL2A, SPPL2C, SPPL3, SPRED2, SPRY1, SPSB1, SPTAN1, SPTBN1, SRARP, SRC, SRCIN1, SRD5A3, SRD5A3-AS1, SRFBP1, SRGN, SRM, SRP54, SRP72P2, SRPK1, SRRM4,
SRSF1, SRSF11, SRSF2, SRSF4, SRSF7, SS18L2, SSBP1, SSBP3, SSBP3P5, SSH1, SSR2, SSR4P1, SSTR5, SSTR5-AS1, SSU72, SSU72-AS1, SSUH2, ST18, ST3GAL1, ST6GAL2, ST6GALNAC6, STAM, STAM-DT, STAP2, STAR,
STARD4, STAT1, STAT5B, STC2, STEAP2, STIMATE, STK3, STK35, STK4, STK40, STKLD1, STMN3, STMP1, STN1, STON2, STPG4, STRADA, STRADB, STRBP, STS, STX16, STX16-NPEPL1, STX18, STX18-AS1, STX1A,
STXBP1, SUB1, SUCLA2, SUFU, SUGCT, SUGP1, SULF1, SULF2, SULT2A1, SUN2, SUPT20H, SUPT4H1, SURF1, SURF2, SURF4, SUSD4, SVIL, SVIL-AS1, SYDE2, SYN3, SYNCRIP, SYNE2, SYNE3-AS1, SYNGAP1, SYNGR4,
SYNJ1, SYNJ2, SYT17, SYTL2, SYTL3, SYVN1, SZRD1, TAB2, TAB3, TACC1, TACC2, TACO1, TACR1-AS1, TACSTD2, TADA1, TAF1, TAF15, TAF1B, TAF4, TAF6, TAF6L, TAF7L, TAF8, TAF9, TAFAZZIN,
TAGLN2, TAL1, TANC2, TANK, TAOK1, TAP2, TAS1R1, TASL, TASOR2, TATDN3, TBC1D12, TBC1D13, TBC1D14, TBC1D16, TBC1D30, TBC1D3P2, TBC1D4, TBC1D8, TBCD, TBCEL, TBL1X, TBL2, TBX18, TBX3, TBX6,
TCAF1, TCAM1P, TCEAL1, TCERG1, TCF19, TCF3, TCF4, TCF7, TCF7L1, TCF7L2, TCOF1, TCP10L, TCP11L2, TDH, TDH-AS1, TDRD10, TDRKH, TEAD4, TEFM, TEN1, TEN1-CDK3, TENT4B, TENT5C-DT, TERF2, TES,
TESC, TET2, TET3, TEX14, TEX15, TEX264, TF, TFAM, TFAP2A, TFEB, TFPI2, TFRC, TGFB1, TGFBI, TGFBR3L, TGIF1, TGIF2, TGIF2-RAB5IF, TGILR, TGM1, TGM4, TGS1, THADA, THAP1, THAP10,
THAP9, THBS3-AS1, THOP1, THRAP3, THY1, TIGD2, TIGD5, TIMM13, TIMM17A, TIMM21, TIMM22, TIMM29, TIMM8A, TIMP2, TINAGL1, TINF2, TJP2, TK1, TKFC, TLE3, TLE4, TLE6, TLK1, TLK2, TLN1,
TM9SF2, TMBIM1, TMBIM6, TMCC1, TMCC1-DT, TMCC3, TMCO6, TMED7, TMED7-TICAM2, TMEM121, TMEM123, TMEM123-DT, TMEM127, TMEM128, TMEM143, TMEM145, TMEM161A, TMEM168, TMEM177, TMEM179B, TMEM182, TMEM184B, TMEM185B, TMEM190, TMEM200C,
TMEM201, TMEM205, TMEM212, TMEM218, TMEM220, TMEM222, TMEM223, TMEM242, TMEM243, TMEM255A, TMEM258, TMEM260, TMEM265, TMEM266-AS1, TMEM268, TMEM275, TMEM33, TMEM39B, TMEM41A, TMEM41B, TMEM43, TMEM47, TMEM50B, TMEM51, TMEM51-AS1,
TMEM54, TMEM60, TMEM62, TMEM65, TMEM74, TMEM87A, TMEM91, TMEM94, TMEM98, TMF1, TMOD1, TMPRSS7, TMSB4X, TMTC2, TMX4, TNFAIP2, TNFAIP3, TNFAIP8, TNFRSF10C, TNFRSF21, TNFRSF9, TNIP2, TNNI3, TNPO1, TNPO2,
TNRC18, TNRC6B, TNS2, TNS3, TNS4, TOLLIP, TOM1L1, TOMM20, TOMM22, TOMM7, TOP1MT, TOP3B, TOP6BL, TOR1A, TOR4A, TP53I11, TP53INP1, TP53INP2, TP53TG5, TPBG, TPGS2, TPK1, TPM1, TPM4, TPRG1,
TRA2A, TRADD, TRAF3IP2-AS1, TRAF4, TRAK1, TRAK2, TRAM2-AS1, TRANK1, TRAPPC14, TRAPPC4, TRAPPC5, TRAPPC6A, TRAPPC9, TRBV30, TRD-AS1, TRDD3, TRIB1, TRIB2, TRIB3, TRIM2, TRIM26, TRIM29, TRIM3, TRIM33, TRIM34,
TRIM41, TRIM50, TRIM52, TRIO, TRIP11, TRIP12, TRIP4, TRMT13, TRMT2A, TRPC6P5, TRUB2, TSC2, TSC22D3, TSLIG3B, TSPAN1, TSPAN10, TSPAN13, TSPAN14, TSSK3, TSSK6, TTC21B, TTC27, TTC28-AS1, TTC38, TTC4,
TTC9C, TTI2, TTLL3, TTYH2, TTYH3, TUBA1A, TUBA1B, TUBA1C, TUBB4B, TUBGCP5, TUSC3, TXNDC11, TXNDC17, TXNIP, TYK2, U2SURP, U91324.1, UAP1, UBALD2, UBAP2, UBASH3A, UBC, UBE2D2, UBE2D4, UBE2E1,
UBE2E3, UBE2G2, UBE2I, UBE2J1, UBE2J2, UBE2K, UBE2Q2, UBE2R2, UBE2V1, UBE2V2, UBE4B, UBL7, UBL7-DT, UBQLN1, UBQLN1-AS1, UBR3, UBR4, UBTF, UBXN10, UBXN2A, UCHL3, UCHL5, UCN3, UGGT1, UGT2A3,
UGT2B10, UGT2B4, UGT2B7, UHMK1, UHRF1, UHRF2, UICLM, ULK1, ULK4, UMAD1, UNC5B, UNC5D, UNKL, UPF2, UPF3A, UPP2, UPP2-IT1, UQCC6, UQCRH, URGCP, USP22, USP3, USP31, USP32, USP35,
USP36, USP44, USP47, USP48, USP49, USP54, USPL1, UTP14A, UTP25, UTP3, UTP4, UTRN, UVRAG, UVSSA, UXT, VARS2, VASP, VBP1, VCAN, VEGFA, VGF, VGLL4, VILL, VIM, VIM-AS1,
VMAC, VMP1, VN1R13P, VNN3P, VOPP1, VPS13C, VPS33A, VPS33B-DT, VPS37B, VPS37D, VPS51, VRTN, VSTM4, VTN, WAC, WAPL, WAPL-DT, WBP2, WDFY3, WDHD1, WDPCP, WDR11, WDR11-DT, WDR20, WDR25,
WDR37, WDR45B, WDR53, WDR59, WDR5B, WDR74, WDR76, WDR91, WEE1, WEE2-AS1, WHRN, WIZ, WNK3, WNT11, WSB2, WT1-AS, WWTR1, XAGE3, XIAP, XKRX, XPA, XPNPEP1, XPO1, XPO5, XRCC1,
XRCC6, XXYLT1, XYLT1, YAF2, YAP1, YARS1, YARS2, YBX2, YBX3, YDJC, YIPF2, YPEL5, YWHAB, YWHAEP7, YWHAQ, YY1, YY1AP1, Y_RNA, Z82244.2, Z93930.3, Z94721.1, ZBED5, ZBP1, ZBTB10, ZBTB12,
ZBTB14, ZBTB20, ZBTB24, ZBTB38, ZBTB4, ZBTB40, ZBTB5, ZBTB7C, ZC3H10, ZC3H12A, ZC3H12C, ZC3H12D, ZC3H4, ZC3H7A, ZC3HC1, ZC4H2, ZCCHC12, ZCCHC14, ZCCHC7, ZDHHC13, ZDHHC17, ZDHHC8, ZFAND2B, ZFAS1, ZFHX3,
ZFP1, ZFP69B, ZFX, ZFX-AS1, ZGPAT, ZIC2, ZKSCAN1, ZKSCAN5, ZMAT3, ZMIZ1, ZMIZ1-AS1, ZNF135, ZNF142, ZNF143, ZNF143-AS1, ZNF148, ZNF208, ZNF211, ZNF213, ZNF213-AS1, ZNF219, ZNF248, ZNF263, ZNF280A, ZNF280B,
ZNF292, ZNF331, ZNF341, ZNF341-AS1, ZNF365, ZNF37BP, ZNF385D, ZNF391, ZNF395, ZNF398, ZNF418, ZNF43, ZNF438, ZNF441, ZNF443, ZNF444, ZNF451, ZNF48, ZNF488, ZNF503, ZNF503-AS1, ZNF503-AS2, ZNF516, ZNF516-AS1, ZNF521,
ZNF526, ZNF561, ZNF561-AS1, ZNF563, ZNF567, ZNF568, ZNF569, ZNF570, ZNF580, ZNF581, ZNF582, ZNF582-DT, ZNF583, ZNF586, ZNF593, ZNF596, ZNF608, ZNF609, ZNF615, ZNF623, ZNF624, ZNF638, ZNF639, ZNF646, ZNF652-AS1,
ZNF664, ZNF668, ZNF669, ZNF674, ZNF674-AS1, ZNF675, ZNF687, ZNF687-AS1, ZNF688, ZNF691, ZNF691-DT, ZNF692, ZNF692-DT, ZNF697, ZNF70, ZNF703, ZNF706, ZNF71, ZNF738, ZNF747, ZNF747-DT, ZNF775, ZNF780B, ZNF782, ZNF799,
ZNF816, ZNF816-ZNF321P, ZNF821, ZNF823, ZNF827, ZNF829, ZNF83, ZNF84, ZNF84-DT, ZNF879, ZNF92, ZNFX1, ZNHIT1, ZNRF1, ZNRF2, ZNRF3, ZNRF3-AS1, ZPBP2, ZSCAN12, ZSCAN20, ZSCAN26, ZSCAN9, ZSWIM4, ZSWIM6, ZSWIM8,
ZWINT, ZYG11A, ZZEF1
